Gene list: GOBP_POSITIVE_REGULATION_OF_CYTOSKELETON_ORGANIZATION
Species: Homo sapiens
Database: MSigDB 2026.2.Hs, GO biological process
Description: positive regulation of cytoskeleton organization
Exact source: GO:0051495

Members (175):
ABI2, ABL1, ACTN2, AKAP9, ALOX15, AMOT, ANKRD53, APOA1, ARF6, ARHGEF10, ARHGEF10L, ARHGEF15, ARL2, AURKB, BAG4, BAIAP2, BAIAP2L1, BAIAP2L2, BIN1, BMP10, BRK1, C15orf62, CARMIL1, CARMIL2, CAV3,
CCDC15, CCDC88A, CCL11, CCL21, CCL24, CCL26, CCN2, CCR7, CD47, CDC42, CDC42EP1, CDC42EP2, CDC42EP3, CDC42EP4, CDC42EP5, CDK5R1, CDK5RAP2, CEP120, CEP295, CFL1, CFL2, CKAP5, CLASP1, CLIP1, CPAP,
CRACD, CSF3, CTTN, CX3CL1, CYFIP1, DCTN1, DRG1, DYNC1H1, EDN1, EPHA1, EVL, F2RL1, FCHSD1, FCHSD2, FER, FERMT2, FES, FHOD1, FHOD3, FLNA, GIT1, GPR65, GPSM2, GSN, HCK,
HSPA1A, HSPA1B, ITGB1BP1, KATNB1, KATNBL1, LIMA1, LIMCH1, LIMK1, LMOD1, LMOD2, LPAR1, MAP1B, MAPK15, MAPRE1, MAPT, MECP2, MIR1-1, MTSS1, MYLK3, MYOC, NAV3, NCK1, NCK2, NCKAP1, NCKAP1L,
NES, NF2, NRP1, NUMA1, NUP62, OCLN, P2RX7, PAK1, PDE4DIP, PDXP, PFDN2, PFN1, PFN2, PFN3, PLEK, PLK4, PLXNA3, POC1B, PPM1E, PPM1F, PPP1R35, PRKCE, PRKD1, PROX1, PSRC1,
PTK2B, PXN, PYCARD, RAC1, RAPGEF3, RGCC, RHOA, RHOC, ROCK2, RPS3, S100A10, SASS6, SCIN, SDC4, SEMA5A, SERPINF2, SFRP1, SH3PXD2B, SKA1, SLAIN1, SLAIN2, SMAD3, SNX9, SORBS3, SPAG5,
SPAST, STIL, STMN2, SWAP70, SYNPO, SYNPO2, SYNPO2L, TAC1, TACR1, TENM1, TESK1, TGFB3, TGFBR1, TOGARAM1, TPM1, TRPV4, VASP, VIL1, VPS4B, WASF1, WASF2, WASF3, WASHC2C, WHAMM, WNT4
